# Mucopolysaccharidosis III

Organism: Homo sapiens
Source: DisGeNET, all sources
Class: Disease or Syndrome

Score 0.3 or more (4):
- SGSH (N-sulfoglucosamine sulfohydrolase)
- NAGLU (N-acetyl-alpha-glucosaminidase)
- HGSNAT (heparan-alpha-glucosaminide N-acetyltransferase)
- GNS (glucosamine (N-acetyl)-6-sulfatase)

Score below 0.1, mostly text-mined (13):
ARSB AAVS1 TSPO CHRM3 CYLD IDS SNCA TFEB SQSTM1 ARSG TNMD MAP1LC3A MFT2

UMLS: C0026706
